# Multiple Fibroadenomas of the Breast

Organism: Homo sapiens
Source: Rat Genome Database disease ontology annotations
Evidence codes: IAGP association of genotype and phenotype

Genes annotated directly (1):
- PRLR (prolactin receptor): IAGP from ClinVar; IAGP from OMIM

Identifier: DOID:9006829
Synonyms: MFAB
Parent terms: is a breast fibroadenoma
